GO term: cytidine catabolic process
Species: Saccharomyces cerevisiae S288C
Database: Gene Ontology annotations
Description: The chemical reactions and pathways resulting in the breakdown of cytidine, cytosine riboside, a widely distributed nucleoside.
Identifier: GO:0006216
Synonyms: cytidine breakdown; cytidine catabolism; cytidine degradation
Parent terms: is a cytidine metabolic process; is a pyrimidine ribonucleoside catabolic process
Aspect: biological process
Evidence codes: IDA direct assay; IMP mutant phenotype

Genes annotated directly (2):
- CDD1 (cytidine deaminase): involved in, IDA PMID:10501935
- URH1 (trifunctional uridine nucleosidase/nicotinamide riboside hydrolase/nicotinic acid riboside hydrolase): involved in, IMP PMID:23670538
